Organism: Bos taurus
Source: Gene Ontology annotations
Aspect: molecular function
Evidence codes: IBA biological aspect of ancestor; IDA direct assay; IEA electronic annotation; ISS sequence or structural similarity

Genes annotated directly (8):
- DHFR (dihydrofolate reductase): enables, IEA; IBA
- NNT (nicotinamide nucleotide transhydrogenase): enables, IBA; IEA
- FDXR (ferredoxin reductase): enables, IDA PMID:15110249
- DPYD (dihydropyrimidine dehydrogenase): enables, IDA PMID:8373446; IBA; IEA
- DHCR7 (7-dehydrocholesterol reductase): enables, ISS
- CRYZ (crystallin zeta): enables, IDA PMID:9154917
- TM7SF2 (transmembrane 7 superfamily member 2): enables, ISS
- PGD (phosphogluconate dehydrogenase): enables, IEA; IBA

Genes annotated directly: enables, IEA (22):
FMO4, LOC517828, FMO2, FMO1, G6PD, HMGCR, HIBADH, GAPDHS, NOS2, FMO5, ASPDH, LOC100140223, NOS3, GSR, GAPDH, SPSB1, FMO3, NDOR1, GLYR1, HSD11B1, HSD17B1, POR

Further genes annotated to more specific terms (11):
CBR4, CYBB, DUOX1, DUS2, GMDS, KCNAB1, KDSR, LBR, ME3, MTRR, QDPR

GO term: NADP binding
Binding to nicotinamide-adenine dinucleotide phosphate, a coenzyme involved in many redox and biosynthetic reactions; binding may be to either the oxidized form, NADP+, or the reduced form, NADPH.
Identifier: GO:0050661
Synonyms: nicotinamide adenine dinucleotide phosphate binding
Parent terms: is a adenyl nucleotide binding
Child terms with annotated genes: NADP+ binding (3); NADPH binding (11)
